microRNA set: Vascular smooth muscle contraction
Species: Homo sapiens
Database: miEAA, KEGG mature

microRNAs (1433):
hsa-let-7a-2-3p, hsa-let-7a-5p, hsa-let-7b-5p, hsa-let-7c-3p, hsa-let-7c-5p, hsa-let-7d-5p, hsa-let-7e-5p, hsa-let-7f-5p, hsa-let-7g-3p, hsa-let-7g-5p, hsa-let-7i-5p, hsa-miR-1-3p, hsa-miR-100-3p, hsa-miR-100-5p, hsa-miR-101-3p, hsa-miR-103a-3p, hsa-miR-106a-3p, hsa-miR-106a-5p, hsa-miR-106b-3p, hsa-miR-106b-5p, hsa-miR-107, hsa-miR-10a-5p, hsa-miR-10b-5p, hsa-miR-1179, hsa-miR-1180-5p,
hsa-miR-1182, hsa-miR-1185-5p, hsa-miR-1193, hsa-miR-1197, hsa-miR-1199-5p, hsa-miR-1200, hsa-miR-1207-5p, hsa-miR-1208, hsa-miR-122-5p, hsa-miR-1224-3p, hsa-miR-1225-3p, hsa-miR-1226-3p, hsa-miR-1227-3p, hsa-miR-1227-5p, hsa-miR-1228-3p, hsa-miR-1228-5p, hsa-miR-1229-5p, hsa-miR-122b-3p, hsa-miR-122b-5p, hsa-miR-1233-3p, hsa-miR-1233-5p, hsa-miR-1234-3p, hsa-miR-1237-3p, hsa-miR-1237-5p, hsa-miR-1238-3p,
hsa-miR-124-3p, hsa-miR-1244, hsa-miR-1245a, hsa-miR-1245b-5p, hsa-miR-1246, hsa-miR-1247-3p, hsa-miR-1248, hsa-miR-1249-5p, hsa-miR-1250-3p, hsa-miR-1252-3p, hsa-miR-1253, hsa-miR-1255a, hsa-miR-1255b-5p, hsa-miR-125a-3p, hsa-miR-125a-5p, hsa-miR-125b-2-3p, hsa-miR-125b-5p, hsa-miR-126-3p, hsa-miR-126-5p, hsa-miR-1260a, hsa-miR-1260b, hsa-miR-1261, hsa-miR-1262, hsa-miR-1266-5p, hsa-miR-1267,
hsa-miR-1268a, hsa-miR-1268b, hsa-miR-1269a, hsa-miR-1269b, hsa-miR-127-5p, hsa-miR-1271-3p, hsa-miR-1271-5p, hsa-miR-1272, hsa-miR-1273h-5p, hsa-miR-1275, hsa-miR-1276, hsa-miR-1277-5p, hsa-miR-1279, hsa-miR-128-1-5p, hsa-miR-128-2-5p, hsa-miR-128-3p, hsa-miR-1281, hsa-miR-1288-5p, hsa-miR-129-5p, hsa-miR-1290, hsa-miR-1292-3p, hsa-miR-1294, hsa-miR-1296-3p, hsa-miR-1296-5p, hsa-miR-1297,
hsa-miR-1298-5p, hsa-miR-1299, hsa-miR-1301-3p, hsa-miR-1304-3p, hsa-miR-1304-5p, hsa-miR-1305, hsa-miR-1306-5p, hsa-miR-1307-3p, hsa-miR-130a-3p, hsa-miR-130b-3p, hsa-miR-130b-5p, hsa-miR-132-3p, hsa-miR-1321, hsa-miR-1322, hsa-miR-1324, hsa-miR-133a-3p, hsa-miR-133a-5p, hsa-miR-133b, hsa-miR-134-3p, hsa-miR-1343-3p, hsa-miR-1343-5p, hsa-miR-135a-5p, hsa-miR-136-3p, hsa-miR-136-5p, hsa-miR-138-1-3p,
hsa-miR-138-5p, hsa-miR-139-5p, hsa-miR-140-3p, hsa-miR-141-3p, hsa-miR-142-3p, hsa-miR-142-5p, hsa-miR-143-3p, hsa-miR-143-5p, hsa-miR-144-5p, hsa-miR-145-3p, hsa-miR-145-5p, hsa-miR-1468-3p, hsa-miR-146a-3p, hsa-miR-146a-5p, hsa-miR-146b-5p, hsa-miR-1470, hsa-miR-147a, hsa-miR-148a-3p, hsa-miR-148a-5p, hsa-miR-148b-3p, hsa-miR-149-3p, hsa-miR-149-5p, hsa-miR-150-5p, hsa-miR-152-3p, hsa-miR-1537-5p,
hsa-miR-154-3p, hsa-miR-154-5p, hsa-miR-155-3p, hsa-miR-155-5p, hsa-miR-15a-5p, hsa-miR-15b-3p, hsa-miR-15b-5p, hsa-miR-16-5p, hsa-miR-17-3p, hsa-miR-17-5p, hsa-miR-181a-2-3p, hsa-miR-181a-5p, hsa-miR-181b-2-3p, hsa-miR-181b-3p, hsa-miR-181b-5p, hsa-miR-181c-5p, hsa-miR-181d-5p, hsa-miR-182-5p, hsa-miR-1827, hsa-miR-183-5p, hsa-miR-184, hsa-miR-185-3p, hsa-miR-185-5p, hsa-miR-186-3p, hsa-miR-186-5p,
hsa-miR-187-3p, hsa-miR-188-3p, hsa-miR-188-5p, hsa-miR-18a-3p, hsa-miR-18a-5p, hsa-miR-18b-3p, hsa-miR-18b-5p, hsa-miR-1909-3p, hsa-miR-190a-3p, hsa-miR-190a-5p, hsa-miR-190b-5p, hsa-miR-191-5p, hsa-miR-1910-5p, hsa-miR-1911-5p, hsa-miR-1913, hsa-miR-1914-3p, hsa-miR-1914-5p, hsa-miR-1915-3p, hsa-miR-1915-5p, hsa-miR-192-3p, hsa-miR-192-5p, hsa-miR-193b-3p, hsa-miR-193b-5p, hsa-miR-194-3p, hsa-miR-195-5p,
hsa-miR-196a-3p, hsa-miR-196a-5p, hsa-miR-196b-3p, hsa-miR-196b-5p, hsa-miR-197-3p, hsa-miR-197-5p, hsa-miR-1972, hsa-miR-1976, hsa-miR-199a-3p, hsa-miR-199a-5p, hsa-miR-199b-3p, hsa-miR-19a-3p, hsa-miR-19a-5p, hsa-miR-19b-1-5p, hsa-miR-19b-2-5p, hsa-miR-19b-3p, hsa-miR-200a-3p, hsa-miR-200b-3p, hsa-miR-200b-5p, hsa-miR-200c-3p, hsa-miR-202-3p, hsa-miR-203a-3p, hsa-miR-204-5p, hsa-miR-205-5p, hsa-miR-2054,
hsa-miR-206, hsa-miR-208a-3p, hsa-miR-208b-3p, hsa-miR-20a-3p, hsa-miR-20a-5p, hsa-miR-20b-5p, hsa-miR-21-3p, hsa-miR-21-5p, hsa-miR-211-3p, hsa-miR-211-5p, hsa-miR-2110, hsa-miR-2114-3p, hsa-miR-2114-5p, hsa-miR-2115-3p, hsa-miR-2115-5p, hsa-miR-2116-3p, hsa-miR-2117, hsa-miR-212-3p, hsa-miR-212-5p, hsa-miR-214-3p, hsa-miR-214-5p, hsa-miR-215-3p, hsa-miR-215-5p, hsa-miR-216a-3p, hsa-miR-216a-5p,
hsa-miR-216b-3p, hsa-miR-216b-5p, hsa-miR-218-5p, hsa-miR-219b-5p, hsa-miR-22-3p, hsa-miR-221-3p, hsa-miR-221-5p, hsa-miR-222-5p, hsa-miR-223-3p, hsa-miR-223-5p, hsa-miR-224-5p, hsa-miR-2277-3p, hsa-miR-2278, hsa-miR-23a-3p, hsa-miR-23b-3p, hsa-miR-24-3p, hsa-miR-2467-3p, hsa-miR-2467-5p, hsa-miR-25-3p, hsa-miR-26a-1-3p, hsa-miR-26a-2-3p, hsa-miR-26a-5p, hsa-miR-26b-5p, hsa-miR-27a-3p, hsa-miR-27b-3p,
hsa-miR-28-3p, hsa-miR-28-5p, hsa-miR-2909, hsa-miR-296-3p, hsa-miR-297, hsa-miR-29a-3p, hsa-miR-29a-5p, hsa-miR-29b-1-5p, hsa-miR-29b-2-5p, hsa-miR-29b-3p, hsa-miR-29c-3p, hsa-miR-300, hsa-miR-301a-3p, hsa-miR-301b-3p, hsa-miR-302a-3p, hsa-miR-302a-5p, hsa-miR-302b-3p, hsa-miR-302c-3p, hsa-miR-302c-5p, hsa-miR-302d-3p, hsa-miR-302e, hsa-miR-302f, hsa-miR-3065-3p, hsa-miR-3074-3p, hsa-miR-30a-3p,
hsa-miR-30a-5p, hsa-miR-30b-3p, hsa-miR-30b-5p, hsa-miR-30c-1-3p, hsa-miR-30c-2-3p, hsa-miR-30c-5p, hsa-miR-30d-3p, hsa-miR-30d-5p, hsa-miR-30e-3p, hsa-miR-30e-5p, hsa-miR-31-3p, hsa-miR-31-5p, hsa-miR-3116, hsa-miR-3117-3p, hsa-miR-3119, hsa-miR-3120-3p, hsa-miR-3120-5p, hsa-miR-3121-3p, hsa-miR-3122, hsa-miR-3123, hsa-miR-3124-3p, hsa-miR-3125, hsa-miR-3127-3p, hsa-miR-3127-5p, hsa-miR-3128,
hsa-miR-3129-5p, hsa-miR-3130-3p, hsa-miR-3132, hsa-miR-3134, hsa-miR-3135b, hsa-miR-3136-3p, hsa-miR-3136-5p, hsa-miR-3140-3p, hsa-miR-3142, hsa-miR-3145-3p, hsa-miR-3147, hsa-miR-3148, hsa-miR-3149, hsa-miR-3150a-3p, hsa-miR-3150b-3p, hsa-miR-3151-3p, hsa-miR-3156-5p, hsa-miR-3157-3p, hsa-miR-3157-5p, hsa-miR-3160-3p, hsa-miR-3160-5p, hsa-miR-3162-5p, hsa-miR-3163, hsa-miR-3167, hsa-miR-3170,
hsa-miR-3173-3p, hsa-miR-3174, hsa-miR-3175, hsa-miR-3177-3p, hsa-miR-3179, hsa-miR-3180-5p, hsa-miR-3182, hsa-miR-3183, hsa-miR-3184-5p, hsa-miR-3185, hsa-miR-3187-3p, hsa-miR-3188, hsa-miR-3189-3p, hsa-miR-3190-3p, hsa-miR-3190-5p, hsa-miR-3191-5p, hsa-miR-3192-3p, hsa-miR-3192-5p, hsa-miR-3198, hsa-miR-32-5p, hsa-miR-3201, hsa-miR-320a-3p, hsa-miR-320b, hsa-miR-320c, hsa-miR-323a-3p,
hsa-miR-323b-5p, hsa-miR-324-3p, hsa-miR-324-5p, hsa-miR-326, hsa-miR-328-5p, hsa-miR-329-3p, hsa-miR-329-5p, hsa-miR-330-3p, hsa-miR-331-3p, hsa-miR-331-5p, hsa-miR-335-3p, hsa-miR-335-5p, hsa-miR-338-3p, hsa-miR-338-5p, hsa-miR-339-5p, hsa-miR-33a-3p, hsa-miR-33a-5p, hsa-miR-33b-5p, hsa-miR-340-5p, hsa-miR-342-3p, hsa-miR-342-5p, hsa-miR-345-5p, hsa-miR-34a-5p, hsa-miR-34b-3p, hsa-miR-34c-5p,
hsa-miR-3529-5p, hsa-miR-3605-5p, hsa-miR-3606-3p, hsa-miR-3606-5p, hsa-miR-3609, hsa-miR-3612, hsa-miR-3613-3p, hsa-miR-3614-3p, hsa-miR-3614-5p, hsa-miR-3616-3p, hsa-miR-3616-5p, hsa-miR-3617-5p, hsa-miR-3619-3p, hsa-miR-362-3p, hsa-miR-3622a-3p, hsa-miR-3622b-3p, hsa-miR-3622b-5p, hsa-miR-363-3p, hsa-miR-363-5p, hsa-miR-3646, hsa-miR-3649, hsa-miR-3650, hsa-miR-3652, hsa-miR-3658, hsa-miR-3659,
hsa-miR-365a-3p, hsa-miR-365b-3p, hsa-miR-3660, hsa-miR-3661, hsa-miR-3662, hsa-miR-3663-5p, hsa-miR-3664-3p, hsa-miR-3664-5p, hsa-miR-3665, hsa-miR-3666, hsa-miR-3667-3p, hsa-miR-367-3p, hsa-miR-367-5p, hsa-miR-3671, hsa-miR-3672, hsa-miR-3674, hsa-miR-3675-3p, hsa-miR-3678-3p, hsa-miR-3679-3p, hsa-miR-3679-5p, hsa-miR-3680-3p, hsa-miR-3681-3p, hsa-miR-3682-3p, hsa-miR-3682-5p, hsa-miR-3685,
hsa-miR-3686, hsa-miR-3688-3p, hsa-miR-3689a-3p, hsa-miR-3689b-3p, hsa-miR-3689c, hsa-miR-3689d, hsa-miR-369-3p, hsa-miR-3690, hsa-miR-3692-3p, hsa-miR-3692-5p, hsa-miR-370-3p, hsa-miR-370-5p, hsa-miR-371a-3p, hsa-miR-371a-5p, hsa-miR-371b-3p, hsa-miR-371b-5p, hsa-miR-372-3p, hsa-miR-372-5p, hsa-miR-373-3p, hsa-miR-373-5p, hsa-miR-374a-5p, hsa-miR-374b-5p, hsa-miR-374c-5p, hsa-miR-375-3p, hsa-miR-376a-3p,
hsa-miR-376b-3p, hsa-miR-376c-3p, hsa-miR-377-3p, hsa-miR-377-5p, hsa-miR-378a-3p, hsa-miR-378a-5p, hsa-miR-379-3p, hsa-miR-379-5p, hsa-miR-380-3p, hsa-miR-381-3p, hsa-miR-382-3p, hsa-miR-382-5p, hsa-miR-383-3p, hsa-miR-383-5p, hsa-miR-384, hsa-miR-3911, hsa-miR-3913-5p, hsa-miR-3916, hsa-miR-3917, hsa-miR-3922-5p, hsa-miR-3924, hsa-miR-3925-5p, hsa-miR-3927-3p, hsa-miR-3927-5p, hsa-miR-3929,
hsa-miR-3934-5p, hsa-miR-3936, hsa-miR-3938, hsa-miR-3941, hsa-miR-3943, hsa-miR-3944-5p, hsa-miR-3975, hsa-miR-3978, hsa-miR-410-3p, hsa-miR-410-5p, hsa-miR-411-3p, hsa-miR-412-3p, hsa-miR-421, hsa-miR-423-3p, hsa-miR-423-5p, hsa-miR-424-5p, hsa-miR-425-3p, hsa-miR-4251, hsa-miR-4252, hsa-miR-4253, hsa-miR-4254, hsa-miR-4256, hsa-miR-4257, hsa-miR-4260, hsa-miR-4261,
hsa-miR-4262, hsa-miR-4265, hsa-miR-4267, hsa-miR-4268, hsa-miR-4270, hsa-miR-4271, hsa-miR-4274, hsa-miR-4276, hsa-miR-4279, hsa-miR-4280, hsa-miR-4282, hsa-miR-4283, hsa-miR-4284, hsa-miR-4286, hsa-miR-4287, hsa-miR-429, hsa-miR-4291, hsa-miR-4295, hsa-miR-4296, hsa-miR-4297, hsa-miR-4300, hsa-miR-4301, hsa-miR-4303, hsa-miR-4304, hsa-miR-4306,
hsa-miR-4307, hsa-miR-4309, hsa-miR-4310, hsa-miR-4311, hsa-miR-4316, hsa-miR-4318, hsa-miR-432-3p, hsa-miR-432-5p, hsa-miR-4322, hsa-miR-4324, hsa-miR-4325, hsa-miR-4327, hsa-miR-4328, hsa-miR-4329, hsa-miR-433-3p, hsa-miR-4420, hsa-miR-4421, hsa-miR-4423-5p, hsa-miR-4424, hsa-miR-4425, hsa-miR-4428, hsa-miR-4430, hsa-miR-4433a-3p, hsa-miR-4433b-3p, hsa-miR-4434,
hsa-miR-4435, hsa-miR-4436b-5p, hsa-miR-4438, hsa-miR-4439, hsa-miR-4441, hsa-miR-4446-3p, hsa-miR-4446-5p, hsa-miR-4447, hsa-miR-4448, hsa-miR-4453, hsa-miR-4455, hsa-miR-4456, hsa-miR-4458, hsa-miR-4462, hsa-miR-4464, hsa-miR-4465, hsa-miR-4467, hsa-miR-4469, hsa-miR-4470, hsa-miR-4472, hsa-miR-4474-3p, hsa-miR-4476, hsa-miR-4478, hsa-miR-448, hsa-miR-4480,
hsa-miR-4481, hsa-miR-4485-5p, hsa-miR-4486, hsa-miR-4487, hsa-miR-4488, hsa-miR-4489, hsa-miR-4492, hsa-miR-4495, hsa-miR-4498, hsa-miR-449a, hsa-miR-449b-3p, hsa-miR-449b-5p, hsa-miR-449c-5p, hsa-miR-4500, hsa-miR-4503, hsa-miR-4505, hsa-miR-4506, hsa-miR-4508, hsa-miR-450a-1-3p, hsa-miR-450a-2-3p, hsa-miR-450b-5p, hsa-miR-4510, hsa-miR-4511, hsa-miR-4514, hsa-miR-4516,
hsa-miR-4517, hsa-miR-4518, hsa-miR-4519, hsa-miR-451a, hsa-miR-451b, hsa-miR-452-3p, hsa-miR-452-5p, hsa-miR-4520-2-3p, hsa-miR-4520-3p, hsa-miR-4522, hsa-miR-4524a-3p, hsa-miR-4524b-3p, hsa-miR-4525, hsa-miR-4526, hsa-miR-4529-3p, hsa-miR-4529-5p, hsa-miR-4530, hsa-miR-4531, hsa-miR-4533, hsa-miR-4534, hsa-miR-4537, hsa-miR-4538, hsa-miR-4539, hsa-miR-454-3p, hsa-miR-454-5p,
hsa-miR-4540, hsa-miR-455-3p, hsa-miR-4633-3p, hsa-miR-4635, hsa-miR-4638-5p, hsa-miR-4639-3p, hsa-miR-4639-5p, hsa-miR-4640-5p, hsa-miR-4642, hsa-miR-4643, hsa-miR-4644, hsa-miR-4645-3p, hsa-miR-4649-3p, hsa-miR-4649-5p, hsa-miR-4650-5p, hsa-miR-4651, hsa-miR-4652-3p, hsa-miR-4653-3p, hsa-miR-4656, hsa-miR-4659a-3p, hsa-miR-4659a-5p, hsa-miR-4659b-3p, hsa-miR-4659b-5p, hsa-miR-466, hsa-miR-4660,
hsa-miR-4661-3p, hsa-miR-4662a-3p, hsa-miR-4662a-5p, hsa-miR-4663, hsa-miR-4664-5p, hsa-miR-4665-5p, hsa-miR-4666a-3p, hsa-miR-4667-3p, hsa-miR-4668-3p, hsa-miR-4668-5p, hsa-miR-4670-3p, hsa-miR-4671-3p, hsa-miR-4672, hsa-miR-4675, hsa-miR-4676-3p, hsa-miR-4677-3p, hsa-miR-4678, hsa-miR-4679, hsa-miR-4680-5p, hsa-miR-4683, hsa-miR-4684-3p, hsa-miR-4684-5p, hsa-miR-4685-3p, hsa-miR-4687-3p, hsa-miR-4688,
hsa-miR-4689, hsa-miR-4691-3p, hsa-miR-4691-5p, hsa-miR-4692, hsa-miR-4693-3p, hsa-miR-4695-3p, hsa-miR-4695-5p, hsa-miR-4696, hsa-miR-4697-5p, hsa-miR-4698, hsa-miR-4699-3p, hsa-miR-4699-5p, hsa-miR-4700-3p, hsa-miR-4701-3p, hsa-miR-4701-5p, hsa-miR-4703-3p, hsa-miR-4705, hsa-miR-4708-5p, hsa-miR-4709-3p, hsa-miR-4710, hsa-miR-4711-5p, hsa-miR-4713-5p, hsa-miR-4714-5p, hsa-miR-4716-3p, hsa-miR-4717-3p,
hsa-miR-4717-5p, hsa-miR-4718, hsa-miR-4721, hsa-miR-4722-3p, hsa-miR-4722-5p, hsa-miR-4723-3p, hsa-miR-4723-5p, hsa-miR-4724-5p, hsa-miR-4725-3p, hsa-miR-4725-5p, hsa-miR-4726-3p, hsa-miR-4726-5p, hsa-miR-4727-5p, hsa-miR-4728-5p, hsa-miR-4729, hsa-miR-4731-5p, hsa-miR-4732-5p, hsa-miR-4733-3p, hsa-miR-4735-3p, hsa-miR-4735-5p, hsa-miR-4736, hsa-miR-4738-3p, hsa-miR-4739, hsa-miR-4741, hsa-miR-4742-3p,
hsa-miR-4743-3p, hsa-miR-4745-5p, hsa-miR-4747-5p, hsa-miR-4748, hsa-miR-4753-3p, hsa-miR-4753-5p, hsa-miR-4755-3p, hsa-miR-4755-5p, hsa-miR-4756-5p, hsa-miR-4757-5p, hsa-miR-4760-3p, hsa-miR-4761-3p, hsa-miR-4762-3p, hsa-miR-4762-5p, hsa-miR-4763-3p, hsa-miR-4768-3p, hsa-miR-4768-5p, hsa-miR-4769-3p, hsa-miR-4770, hsa-miR-4772-3p, hsa-miR-4772-5p, hsa-miR-4773, hsa-miR-4775, hsa-miR-4776-3p, hsa-miR-4777-5p,
hsa-miR-4778-3p, hsa-miR-4778-5p, hsa-miR-4779, hsa-miR-4780, hsa-miR-4782-5p, hsa-miR-4783-5p, hsa-miR-4784, hsa-miR-4789-3p, hsa-miR-4789-5p, hsa-miR-4791, hsa-miR-4793-3p, hsa-miR-4793-5p, hsa-miR-4794, hsa-miR-4795-3p, hsa-miR-4795-5p, hsa-miR-4796-3p, hsa-miR-4796-5p, hsa-miR-4797-5p, hsa-miR-4799-5p, hsa-miR-4802-3p, hsa-miR-4803, hsa-miR-483-3p, hsa-miR-483-5p, hsa-miR-484, hsa-miR-485-5p,
hsa-miR-486-3p, hsa-miR-487a-3p, hsa-miR-488-5p, hsa-miR-490-3p, hsa-miR-490-5p, hsa-miR-492, hsa-miR-493-3p, hsa-miR-493-5p, hsa-miR-494-3p, hsa-miR-494-5p, hsa-miR-495-5p, hsa-miR-497-3p, hsa-miR-497-5p, hsa-miR-498-5p, hsa-miR-4999-5p, hsa-miR-499a-3p, hsa-miR-499b-3p, hsa-miR-5000-5p, hsa-miR-5001-3p, hsa-miR-5001-5p, hsa-miR-5003-3p, hsa-miR-5003-5p, hsa-miR-5004-5p, hsa-miR-5006-3p, hsa-miR-5007-3p,
hsa-miR-5008-5p, hsa-miR-5009-5p, hsa-miR-500a-5p, hsa-miR-500b-3p, hsa-miR-501-3p, hsa-miR-501-5p, hsa-miR-5010-3p, hsa-miR-5010-5p, hsa-miR-5011-5p, hsa-miR-502-3p, hsa-miR-502-5p, hsa-miR-504-3p, hsa-miR-504-5p, hsa-miR-5047, hsa-miR-505-3p, hsa-miR-506-3p, hsa-miR-507, hsa-miR-508-5p, hsa-miR-5087, hsa-miR-5089-3p, hsa-miR-5089-5p, hsa-miR-5093, hsa-miR-5094, hsa-miR-510-3p, hsa-miR-510-5p,
hsa-miR-511-3p, hsa-miR-512-3p, hsa-miR-513a-3p, hsa-miR-513a-5p, hsa-miR-513b-3p, hsa-miR-513c-3p, hsa-miR-513c-5p, hsa-miR-514b-5p, hsa-miR-515-5p, hsa-miR-516a-3p, hsa-miR-516b-3p, hsa-miR-516b-5p, hsa-miR-5186, hsa-miR-5187-5p, hsa-miR-518a-5p, hsa-miR-518d-5p, hsa-miR-518e-5p, hsa-miR-518f-5p, hsa-miR-5190, hsa-miR-5192, hsa-miR-5193, hsa-miR-5194, hsa-miR-5196-3p, hsa-miR-5196-5p, hsa-miR-5197-3p,
hsa-miR-519a-3p, hsa-miR-519a-5p, hsa-miR-519b-3p, hsa-miR-519b-5p, hsa-miR-519c-3p, hsa-miR-519c-5p, hsa-miR-519d-3p, hsa-miR-519d-5p, hsa-miR-519e-5p, hsa-miR-520a-3p, hsa-miR-520a-5p, hsa-miR-520b-3p, hsa-miR-520c-3p, hsa-miR-520c-5p, hsa-miR-520d-3p, hsa-miR-520d-5p, hsa-miR-520e-3p, hsa-miR-520f-3p, hsa-miR-520f-5p, hsa-miR-520g-3p, hsa-miR-520g-5p, hsa-miR-520h, hsa-miR-521, hsa-miR-522-5p, hsa-miR-523-5p,
hsa-miR-524-5p, hsa-miR-525-5p, hsa-miR-526a-5p, hsa-miR-526b-3p, hsa-miR-527, hsa-miR-532-3p, hsa-miR-539-5p, hsa-miR-541-3p, hsa-miR-541-5p, hsa-miR-542-5p, hsa-miR-544a, hsa-miR-544b, hsa-miR-545-3p, hsa-miR-545-5p, hsa-miR-548a-3p, hsa-miR-548a-5p, hsa-miR-548aa, hsa-miR-548ab, hsa-miR-548ac, hsa-miR-548ad-5p, hsa-miR-548ae-5p, hsa-miR-548ag, hsa-miR-548ah-5p, hsa-miR-548ai, hsa-miR-548aj-5p,
hsa-miR-548ak, hsa-miR-548am-5p, hsa-miR-548an, hsa-miR-548ap-3p, hsa-miR-548ap-5p, hsa-miR-548aq-5p, hsa-miR-548ar-3p, hsa-miR-548ar-5p, hsa-miR-548as-3p, hsa-miR-548as-5p, hsa-miR-548at-3p, hsa-miR-548au-3p, hsa-miR-548au-5p, hsa-miR-548av-3p, hsa-miR-548av-5p, hsa-miR-548aw, hsa-miR-548ay-3p, hsa-miR-548ay-5p, hsa-miR-548az-3p, hsa-miR-548b-3p, hsa-miR-548b-5p, hsa-miR-548ba, hsa-miR-548bb-3p, hsa-miR-548bb-5p, hsa-miR-548c-3p,
hsa-miR-548c-5p, hsa-miR-548d-3p, hsa-miR-548d-5p, hsa-miR-548e-3p, hsa-miR-548e-5p, hsa-miR-548f-3p, hsa-miR-548f-5p, hsa-miR-548g-3p, hsa-miR-548g-5p, hsa-miR-548h-3p, hsa-miR-548h-5p, hsa-miR-548i, hsa-miR-548j-5p, hsa-miR-548k, hsa-miR-548l, hsa-miR-548o-5p, hsa-miR-548p, hsa-miR-548t-3p, hsa-miR-548v, hsa-miR-548w, hsa-miR-548x-5p, hsa-miR-548y, hsa-miR-548z, hsa-miR-550a-3-5p, hsa-miR-550a-3p,
hsa-miR-550a-5p, hsa-miR-550b-2-5p, hsa-miR-552-3p, hsa-miR-557, hsa-miR-5571-5p, hsa-miR-5579-3p, hsa-miR-558, hsa-miR-5580-3p, hsa-miR-5581-3p, hsa-miR-5581-5p, hsa-miR-5582-3p, hsa-miR-5583-3p, hsa-miR-5584-5p, hsa-miR-5586-3p, hsa-miR-5586-5p, hsa-miR-5588-3p, hsa-miR-5589-3p, hsa-miR-5589-5p, hsa-miR-559, hsa-miR-5590-3p, hsa-miR-5590-5p, hsa-miR-5591-5p, hsa-miR-564, hsa-miR-567, hsa-miR-5680,
hsa-miR-5682, hsa-miR-5683, hsa-miR-5684, hsa-miR-5690, hsa-miR-5691, hsa-miR-5692a, hsa-miR-5692b, hsa-miR-5692c, hsa-miR-5693, hsa-miR-5695, hsa-miR-5696, hsa-miR-5697, hsa-miR-5698, hsa-miR-5699-3p, hsa-miR-570-3p, hsa-miR-570-5p, hsa-miR-5700, hsa-miR-5703, hsa-miR-5706, hsa-miR-573, hsa-miR-574-5p, hsa-miR-576-3p, hsa-miR-577, hsa-miR-5787, hsa-miR-579-3p,
hsa-miR-580-3p, hsa-miR-582-5p, hsa-miR-583, hsa-miR-584-3p, hsa-miR-584-5p, hsa-miR-585-3p, hsa-miR-585-5p, hsa-miR-586, hsa-miR-587, hsa-miR-588, hsa-miR-589-3p, hsa-miR-589-5p, hsa-miR-590-3p, hsa-miR-592, hsa-miR-593-3p, hsa-miR-593-5p, hsa-miR-595, hsa-miR-597-5p, hsa-miR-598-3p, hsa-miR-604, hsa-miR-605-5p, hsa-miR-607, hsa-miR-6072, hsa-miR-6073, hsa-miR-6074,
hsa-miR-6075, hsa-miR-6077, hsa-miR-6079, hsa-miR-608, hsa-miR-6083, hsa-miR-6085, hsa-miR-6086, hsa-miR-6088, hsa-miR-6124, hsa-miR-6127, hsa-miR-6128, hsa-miR-6129, hsa-miR-613, hsa-miR-6130, hsa-miR-6131, hsa-miR-6132, hsa-miR-6133, hsa-miR-6134, hsa-miR-615-3p, hsa-miR-616-5p, hsa-miR-619-3p, hsa-miR-619-5p, hsa-miR-623, hsa-miR-624-5p, hsa-miR-625-3p,
hsa-miR-625-5p, hsa-miR-627-3p, hsa-miR-630, hsa-miR-631, hsa-miR-633, hsa-miR-634, hsa-miR-636, hsa-miR-640, hsa-miR-641, hsa-miR-642a-5p, hsa-miR-647, hsa-miR-648, hsa-miR-6499-3p, hsa-miR-650, hsa-miR-6500-3p, hsa-miR-6500-5p, hsa-miR-6501-5p, hsa-miR-6504-3p, hsa-miR-6505-5p, hsa-miR-6506-5p, hsa-miR-6507-5p, hsa-miR-6508-3p, hsa-miR-6508-5p, hsa-miR-6509-5p, hsa-miR-651-5p,
hsa-miR-6510-3p, hsa-miR-6512-3p, hsa-miR-6512-5p, hsa-miR-6513-3p, hsa-miR-6513-5p, hsa-miR-6514-3p, hsa-miR-6515-5p, hsa-miR-6516-3p, hsa-miR-6516-5p, hsa-miR-652-3p, hsa-miR-653-5p, hsa-miR-654-3p, hsa-miR-654-5p, hsa-miR-655-3p, hsa-miR-659-3p, hsa-miR-660-3p, hsa-miR-660-5p, hsa-miR-661, hsa-miR-663a, hsa-miR-664a-3p, hsa-miR-664a-5p, hsa-miR-664b-3p, hsa-miR-665, hsa-miR-668-3p, hsa-miR-670-3p,
hsa-miR-671-5p, hsa-miR-6715a-3p, hsa-miR-6715b-3p, hsa-miR-6716-5p, hsa-miR-6720-5p, hsa-miR-6721-5p, hsa-miR-6722-3p, hsa-miR-6722-5p, hsa-miR-6726-5p, hsa-miR-6727-3p, hsa-miR-6728-3p, hsa-miR-6728-5p, hsa-miR-6729-5p, hsa-miR-6731-3p, hsa-miR-6731-5p, hsa-miR-6732-3p, hsa-miR-6733-3p, hsa-miR-6734-3p, hsa-miR-6734-5p, hsa-miR-6736-3p, hsa-miR-6736-5p, hsa-miR-6737-5p, hsa-miR-6738-3p, hsa-miR-6738-5p, hsa-miR-6740-3p,
hsa-miR-6741-3p, hsa-miR-6742-3p, hsa-miR-6742-5p, hsa-miR-6743-5p, hsa-miR-6744-3p, hsa-miR-6745, hsa-miR-6746-5p, hsa-miR-6747-3p, hsa-miR-6747-5p, hsa-miR-6750-5p, hsa-miR-6751-3p, hsa-miR-6751-5p, hsa-miR-6752-3p, hsa-miR-6752-5p, hsa-miR-6754-5p, hsa-miR-6755-5p, hsa-miR-6756-3p, hsa-miR-6758-5p, hsa-miR-6760-3p, hsa-miR-6760-5p, hsa-miR-6761-5p, hsa-miR-6762-3p, hsa-miR-6762-5p, hsa-miR-6763-5p, hsa-miR-6764-5p,
hsa-miR-6765-3p, hsa-miR-6765-5p, hsa-miR-6768-3p, hsa-miR-6768-5p, hsa-miR-6769a-5p, hsa-miR-6769b-3p, hsa-miR-6769b-5p, hsa-miR-6770-5p, hsa-miR-6771-5p, hsa-miR-6772-3p, hsa-miR-6773-3p, hsa-miR-6776-5p, hsa-miR-6777-3p, hsa-miR-6778-3p, hsa-miR-6778-5p, hsa-miR-6779-3p, hsa-miR-6779-5p, hsa-miR-6780a-3p, hsa-miR-6780a-5p, hsa-miR-6780b-3p, hsa-miR-6780b-5p, hsa-miR-6781-5p, hsa-miR-6782-5p, hsa-miR-6783-3p, hsa-miR-6783-5p,
hsa-miR-6784-5p, hsa-miR-6785-5p, hsa-miR-6786-3p, hsa-miR-6787-3p, hsa-miR-6788-5p, hsa-miR-6789-3p, hsa-miR-6789-5p, hsa-miR-6790-3p, hsa-miR-6791-3p, hsa-miR-6791-5p, hsa-miR-6792-3p, hsa-miR-6792-5p, hsa-miR-6793-3p, hsa-miR-6794-5p, hsa-miR-6795-5p, hsa-miR-6797-5p, hsa-miR-6798-5p, hsa-miR-6799-5p, hsa-miR-6800-3p, hsa-miR-6800-5p, hsa-miR-6801-3p, hsa-miR-6803-5p, hsa-miR-6804-5p, hsa-miR-6805-3p, hsa-miR-6807-5p,
hsa-miR-6808-3p, hsa-miR-6808-5p, hsa-miR-6809-3p, hsa-miR-6810-3p, hsa-miR-6810-5p, hsa-miR-6811-3p, hsa-miR-6812-5p, hsa-miR-6813-3p, hsa-miR-6813-5p, hsa-miR-6814-5p, hsa-miR-6816-3p, hsa-miR-6817-3p, hsa-miR-6817-5p, hsa-miR-6818-3p, hsa-miR-6818-5p, hsa-miR-6819-5p, hsa-miR-6821-3p, hsa-miR-6821-5p, hsa-miR-6822-5p, hsa-miR-6823-3p, hsa-miR-6825-5p, hsa-miR-6826-3p, hsa-miR-6827-5p, hsa-miR-6828-5p, hsa-miR-6829-3p,
hsa-miR-6831-5p, hsa-miR-6832-3p, hsa-miR-6832-5p, hsa-miR-6833-3p, hsa-miR-6833-5p, hsa-miR-6835-5p, hsa-miR-6836-3p, hsa-miR-6836-5p, hsa-miR-6838-3p, hsa-miR-6840-3p, hsa-miR-6841-3p, hsa-miR-6842-3p, hsa-miR-6842-5p, hsa-miR-6845-3p, hsa-miR-6845-5p, hsa-miR-6846-3p, hsa-miR-6846-5p, hsa-miR-6847-3p, hsa-miR-6847-5p, hsa-miR-6848-5p, hsa-miR-6849-3p, hsa-miR-6850-3p, hsa-miR-6851-5p, hsa-miR-6852-5p, hsa-miR-6853-5p,
hsa-miR-6855-5p, hsa-miR-6856-3p, hsa-miR-6856-5p, hsa-miR-6857-5p, hsa-miR-6858-5p, hsa-miR-6859-3p, hsa-miR-6859-5p, hsa-miR-6861-5p, hsa-miR-6862-5p, hsa-miR-6864-3p, hsa-miR-6864-5p, hsa-miR-6866-3p, hsa-miR-6867-3p, hsa-miR-6867-5p, hsa-miR-6868-3p, hsa-miR-6869-5p, hsa-miR-6870-3p, hsa-miR-6870-5p, hsa-miR-6871-3p, hsa-miR-6871-5p, hsa-miR-6872-3p, hsa-miR-6873-3p, hsa-miR-6873-5p, hsa-miR-6874-5p, hsa-miR-6875-3p,
hsa-miR-6876-5p, hsa-miR-6877-5p, hsa-miR-6878-3p, hsa-miR-6879-3p, hsa-miR-6880-3p, hsa-miR-6880-5p, hsa-miR-6881-3p, hsa-miR-6881-5p, hsa-miR-6882-3p, hsa-miR-6882-5p, hsa-miR-6883-3p, hsa-miR-6883-5p, hsa-miR-6884-3p, hsa-miR-6884-5p, hsa-miR-6885-3p, hsa-miR-6885-5p, hsa-miR-6886-3p, hsa-miR-6887-5p, hsa-miR-6888-3p, hsa-miR-6888-5p, hsa-miR-6889-3p, hsa-miR-6890-3p, hsa-miR-6890-5p, hsa-miR-6891-3p, hsa-miR-6891-5p,
hsa-miR-6892-3p, hsa-miR-6893-3p, hsa-miR-6893-5p, hsa-miR-6894-5p, hsa-miR-6895-3p, hsa-miR-7-1-3p, hsa-miR-7-5p, hsa-miR-7106-5p, hsa-miR-7107-5p, hsa-miR-7110-3p, hsa-miR-7110-5p, hsa-miR-7111-3p, hsa-miR-7111-5p, hsa-miR-7112-3p, hsa-miR-7112-5p, hsa-miR-7113-3p, hsa-miR-7114-3p, hsa-miR-7114-5p, hsa-miR-7150, hsa-miR-7151-3p, hsa-miR-7153-5p, hsa-miR-7154-3p, hsa-miR-7154-5p, hsa-miR-7155-3p, hsa-miR-7155-5p,
hsa-miR-7156-3p, hsa-miR-7157-5p, hsa-miR-7158-3p, hsa-miR-7159-5p, hsa-miR-7160-5p, hsa-miR-7162-5p, hsa-miR-718, hsa-miR-744-3p, hsa-miR-744-5p, hsa-miR-7515, hsa-miR-759, hsa-miR-762, hsa-miR-764, hsa-miR-765, hsa-miR-766-3p, hsa-miR-766-5p, hsa-miR-767-5p, hsa-miR-769-5p, hsa-miR-7703, hsa-miR-7705, hsa-miR-7846-3p, hsa-miR-7847-3p, hsa-miR-7850-5p, hsa-miR-7851-3p, hsa-miR-7856-5p,
hsa-miR-7973, hsa-miR-7974, hsa-miR-7977, hsa-miR-8054, hsa-miR-8055, hsa-miR-8057, hsa-miR-8058, hsa-miR-8060, hsa-miR-8063, hsa-miR-8067, hsa-miR-8068, hsa-miR-8070, hsa-miR-8071, hsa-miR-8073, hsa-miR-8075, hsa-miR-8076, hsa-miR-8079, hsa-miR-8082, hsa-miR-8084, hsa-miR-8085, hsa-miR-8087, hsa-miR-873-3p, hsa-miR-873-5p, hsa-miR-874-3p, hsa-miR-875-3p,
hsa-miR-876-5p, hsa-miR-877-3p, hsa-miR-877-5p, hsa-miR-887-5p, hsa-miR-888-3p, hsa-miR-889-3p, hsa-miR-890, hsa-miR-891b, hsa-miR-892c-3p, hsa-miR-9-3p, hsa-miR-9-5p, hsa-miR-920, hsa-miR-921, hsa-miR-922, hsa-miR-92a-1-5p, hsa-miR-92a-2-5p, hsa-miR-92a-3p, hsa-miR-92b-3p, hsa-miR-93-3p, hsa-miR-93-5p, hsa-miR-935, hsa-miR-938, hsa-miR-939-3p, hsa-miR-939-5p, hsa-miR-940,
hsa-miR-942-5p, hsa-miR-943, hsa-miR-944, hsa-miR-9500, hsa-miR-96-5p, hsa-miR-98-5p, hsa-miR-99a-5p, hsa-miR-99b-5p
